Organism: Homo sapiens
Source: Enrichr library Descartes Cell Types and Tissue 2021
Set type: marker genes of a cell type
Resource: https://descartes.brotmanbaty.org/bbi/human-gene-expression-during-development/

Genes (26):
MMP23B, MFAP5, MIR218-1, CCL11, ANGPTL6, AGTR2, NTF4, SHOX2, RSU1P3, LPAR4, TSGA13, ANGPTL1, NRK, SLC7A10, MIR1245A, ABCA9, THBS2, RTL3, ABCA10, FMO1, NFE4, ABCA6, LVRN, PITX1, KIRREL3-AS1,
SFRP2

Set: Stromal cells in Pancreas
